AT1G49010 (part 3 of 5)
Arabidopsis thaliana, AGRIS AtRegNet

DAP-seq targets, PMID 27203113, continued:
AT3G28900, AT3G28915, AT3G28923, AT3G28940, AT3G28955, AT3G28956, AT3G28958, AT3G28980, AT3G28990, AT3G29000, AT3G29010, AT3G29034, AT3G29040, AT3G29060, AT3G29070, AT3G29075, AT3G29080, AT3G29110, AT3G29120, AT3G29130, AT3G29140, AT3G29152, AT3G29153, AT3G29156, AT3G29180,
AT3G29185, AT3G29187, AT3G29190, AT3G29205, AT3G29220, AT3G29225, AT3G29240, AT3G29252, AT3G29255, AT3G29265, AT3G29270, AT3G29280, AT3G29300, AT3G29340, AT3G29410, AT3G29420, AT3G29431, AT3G29470, AT3G29515, AT3G29520, AT3G29570, AT3G29572, AT3G29578, AT3G29600, AT3G29615,
AT3G29634, AT3G29636, AT3G29638, AT3G29639, AT3G29644, AT3G29660, AT3G29725, AT3G29732, AT3G29736, AT3G29739, AT3G29740, AT3G29755, AT3G29771, AT3G29773, AT3G29774, AT3G29781, AT3G29783, AT3G29786, AT3G29792, AT3G29800, AT3G29820, AT3G29830, AT3G29970, AT3G30110, AT3G30145,
AT3G30147, AT3G30150, AT3G30160, AT3G30170, AT3G30183, AT3G30190, AT3G30211, AT3G30213, AT3G30214, AT3G30216, AT3G30240, AT3G30250, AT3G30300, AT3G30310, AT3G30320, AT3G30360, AT3G30370, AT3G30380, AT3G30390, AT3G30391, AT3G30393, AT3G30400, AT3G30405, AT3G30420, AT3G30436,
AT3G30456, AT3G30570, AT3G30580, AT3G30582, AT3G30587, AT3G30590, AT3G30600, AT3G30630, AT3G30680, AT3G30685, AT3G30705, AT3G30708, AT3G30710, AT3G30712, AT3G30714, AT3G30715, AT3G30716, AT3G30718, AT3G30721, AT3G30727, AT3G30730, AT3G30737, AT3G30742, AT3G30745, AT3G30747,
AT3G30769, AT3G30770, AT3G30803, AT3G30805, AT3G30813, AT3G30820, AT3G30821, AT3G30825, AT3G30836, AT3G30839, AT3G30840, AT3G30843, AT3G30845, AT3G30847, AT3G30848, AT3G30849, AT3G30859, AT3G30867, AT3G30875, AT3G31005, AT3G31068, AT3G31312, AT3G31317, AT3G31340, AT3G31358,
AT3G31365, AT3G31373, AT3G31420, AT3G31430, AT3G31450, AT3G31475, AT3G31510, AT3G31630, AT3G31908, AT3G31930, AT3G31940, AT3G31945, AT3G31950, AT3G31960, AT3G31970, AT3G31980, AT3G31990, AT3G32021, AT3G32028, AT3G32029, AT3G32031, AT3G32043, AT3G32091, AT3G32112, AT3G32310,
AT3G32340, AT3G32360, AT3G32385, AT3G32387, AT3G32389, AT3G32465, AT3G32475, AT3G32898, AT3G32930, AT3G32960, AT3G32975, AT3G32980, AT3G33008, AT3G33009, AT3G33011, AT3G33025, AT3G33030, AT3G33055, AT3G33058, AT3G33070, AT3G33072, AT3G33074, AT3G33080, AT3G33082, AT3G33094,
AT3G33097, AT3G33103, AT3G33109, AT3G33112, AT3G33118, AT3G33121, AT3G33124, AT3G33130, AT3G33133, AT3G33136, AT3G33148, AT3G33151, AT3G33157, AT3G33160, AT3G33166, AT3G33169, AT3G33172, AT3G33175, AT3G33178, AT3G33193, AT3G33205, AT3G33215, AT3G33448, AT3G33528, AT3G33565,
AT3G33570, AT3G33572, AT3G33575, AT3G41979, AT3G42047, AT3G42090, AT3G42110, AT3G42115, AT3G42140, AT3G42160, AT3G42174, AT3G42178, AT3G42179, AT3G42180, AT3G42190, AT3G42200, AT3G42203, AT3G42206, AT3G42220, AT3G42245, AT3G42250, AT3G42256, AT3G42313, AT3G42316, AT3G42320,
AT3G42356, AT3G42380, AT3G42386, AT3G42390, AT3G42420, AT3G42430, AT3G42440, AT3G42445, AT3G42450, AT3G42460, AT3G42466, AT3G42471, AT3G42478, AT3G42545, AT3G42553, AT3G42557, AT3G42570, AT3G42622, AT3G42626, AT3G42630, AT3G42645, AT3G42646, AT3G42656, AT3G42660, AT3G42680,
AT3G42710, AT3G42714, AT3G42719, AT3G42720, AT3G42722, AT3G42766, AT3G42780, AT3G42791, AT3G42792, AT3G42794, AT3G42796, AT3G42798, AT3G42800, AT3G42806, AT3G42810, AT3G42820, AT3G42850, AT3G42886, AT3G42900, AT3G42922, AT3G42924, AT3G42970, AT3G43020, AT3G43025, AT3G43060,
AT3G43090, AT3G43110, AT3G43120, AT3G43128, AT3G43141, AT3G43158, AT3G43170, AT3G43175, AT3G43200, AT3G43220, AT3G43240, AT3G43260, AT3G43302, AT3G43307, AT3G43310, AT3G43340, AT3G43350, AT3G43352, AT3G43357, AT3G43410, AT3G43420, AT3G43425, AT3G43430, AT3G43431, AT3G43436,
AT3G43442, AT3G43444, AT3G43450, AT3G43460, AT3G43470, AT3G43510, AT3G43520, AT3G43522, AT3G43530, AT3G43546, AT3G43570, AT3G43571, AT3G43573, AT3G43575, AT3G43580, AT3G43583, AT3G43620, AT3G43622, AT3G43625, AT3G43635, AT3G43652, AT3G43660, AT3G43675, AT3G43684, AT3G43710,
AT3G43715, AT3G43722, AT3G43723, AT3G43726, AT3G43730, AT3G43740, AT3G43750, AT3G43825, AT3G43826, AT3G43832, AT3G43835, AT3G43850, AT3G43863, AT3G43870, AT3G43900, AT3G43910, AT3G43950, AT3G43955, AT3G43980, AT3G44000, AT3G44006, AT3G44035, AT3G44050, AT3G44070, AT3G44080,
AT3G44093, AT3G44096, AT3G44160, AT3G44175, AT3G44205, AT3G44215, AT3G44235, AT3G44240, AT3G44262, AT3G44270, AT3G44280, AT3G44325, AT3G44326, AT3G44330, AT3G44400, AT3G44410, AT3G44450, AT3G44516, AT3G44610, AT3G44630, AT3G44640, AT3G44650, AT3G44670, AT3G44690, AT3G44700,
AT3G44710, AT3G44713, AT3G44716, AT3G44717, AT3G44718, AT3G44757, AT3G44760, AT3G44770, AT3G44793, AT3G44800, AT3G44810, AT3G44935, AT3G44940, AT3G44960, AT3G44970, AT3G44980, AT3G45020, AT3G45050, AT3G45093, AT3G45110, AT3G45120, AT3G45180, AT3G45190, AT3G45210, AT3G45220,
AT3G45242, AT3G45245, AT3G45248, AT3G45252, AT3G45253, AT3G45260, AT3G45275, AT3G45380, AT3G45410, AT3G45430, AT3G45446, AT3G45480, AT3G45490, AT3G45525, AT3G45530, AT3G45560, AT3G45570, AT3G45630, AT3G45673, AT3G45680, AT3G45690, AT3G45730, AT3G45740, AT3G45750, AT3G45755,
AT3G45760, AT3G45770, AT3G45830, AT3G45850, AT3G45851, AT3G45940, AT3G45990, AT3G46080, AT3G46086, AT3G46110, AT3G46183, AT3G46260, AT3G46270, AT3G46280, AT3G46300, AT3G46310, AT3G46345, AT3G46360, AT3G46370, AT3G46380, AT3G46400, AT3G46480, AT3G46570, AT3G46616, AT3G46650,
AT3G46700, AT3G46710, AT3G46800, AT3G46840, AT3G46880, AT3G46901, AT3G46920, AT3G46930, AT3G47080, AT3G47160, AT3G47190, AT3G47200, AT3G47210, AT3G47230, AT3G47250, AT3G47341, AT3G47400, AT3G47490, AT3G47610, AT3G47650, AT3G47800, AT3G47836, AT3G47850, AT3G47875, AT3G47890,
AT3G47910, AT3G47940, AT3G48070, AT3G48120, AT3G48140, AT3G48185, AT3G48195, AT3G48208, AT3G48210, AT3G48240, AT3G48410, AT3G48425, AT3G48510, AT3G48515, AT3G48550, AT3G48570, AT3G48640, AT3G48650, AT3G48710, AT3G48745, AT3G48770, AT3G48820, AT3G48830, AT3G48940, AT3G48960,
AT3G49000, AT3G49020, AT3G49050, AT3G49051, AT3G49060, AT3G49070, AT3G49115, AT3G49130, AT3G49140, AT3G49150, AT3G49160, AT3G49200, AT3G49210, AT3G49220, AT3G49300, AT3G49307, AT3G49320, AT3G49350, AT3G49400, AT3G49450, AT3G49490, AT3G49520, AT3G49540, AT3G49601, AT3G49630,
AT3G49640, AT3G49650, AT3G49710, AT3G49725, AT3G49765, AT3G49770, AT3G49790, AT3G49810, AT3G49820, AT3G49830, AT3G49840, AT3G49910, AT3G49950, AT3G49960, AT3G49980, AT3G50022, AT3G50030, AT3G50040, AT3G50050, AT3G50123, AT3G50150, AT3G50180, AT3G50295, AT3G50300, AT3G50337,
AT3G50350, AT3G50380, AT3G50400, AT3G50505, AT3G50540, AT3G50550, AT3G50560, AT3G50590, AT3G50625, AT3G50674, AT3G50685, AT3G50690, AT3G50710, AT3G50720, AT3G50730, AT3G50751, AT3G50755, AT3G50780, AT3G50800, AT3G50810, AT3G50990, AT3G51020, AT3G51057, AT3G51075, AT3G51100,
AT3G51110, AT3G51130, AT3G51171, AT3G51180, AT3G51200, AT3G51210, AT3G51230, AT3G51250, AT3G51270, AT3G51280, AT3G51325, AT3G51340, AT3G51350, AT3G51360, AT3G51370, AT3G51400, AT3G51470, AT3G51632, AT3G51660, AT3G51690, AT3G51720, AT3G51730, AT3G51750, AT3G51870, AT3G51930,
AT3G51940, AT3G51990, AT3G52030, AT3G52050, AT3G52060, AT3G52100, AT3G52105, AT3G52120, AT3G52130, AT3G52155, AT3G52170, AT3G52210, AT3G52302, AT3G52350, AT3G52480, AT3G52490, AT3G52500, AT3G52510, AT3G52520, AT3G52527, AT3G52640, AT3G52680, AT3G52690, AT3G52710, AT3G52742,
AT3G52870, AT3G52905, AT3G52955, AT3G52980, AT3G53010, AT3G53040, AT3G53190, AT3G53250, AT3G53270, AT3G53310, AT3G53320, AT3G53330, AT3G53360, AT3G53400, AT3G53402, AT3G53403, AT3G53470, AT3G53550, AT3G53560, AT3G53590, AT3G53600, AT3G53611, AT3G53640, AT3G53668, AT3G53670,
AT3G53680, AT3G53770, AT3G53810, AT3G53830, AT3G53840, AT3G53850, AT3G53930, AT3G53950, AT3G53965, AT3G53970, AT3G53990, AT3G54060, AT3G54085, AT3G54120, AT3G54130, AT3G54160, AT3G54190, AT3G54210, AT3G54290, AT3G54366, AT3G54440, AT3G54450, AT3G54460, AT3G54500, AT3G54520,
AT3G54550, AT3G54760, AT3G54790, AT3G54802, AT3G54823, AT3G54910, AT3G54925, AT3G54940, AT3G55020, AT3G55050, AT3G55060, AT3G55080, AT3G55140, AT3G55160, AT3G55240, AT3G55252, AT3G55420, AT3G55430, AT3G55470, AT3G55540, AT3G55550, AT3G55566, AT3G55573, AT3G55600, AT3G55640,
AT3G55677, AT3G55700, AT3G55710, AT3G55840, AT3G55940, AT3G55960, AT3G56030, AT3G56050, AT3G56060, AT3G56080, AT3G56230, AT3G56280, AT3G56330, AT3G56360, AT3G56408, AT3G56420, AT3G56470, AT3G56480, AT3G56510, AT3G56580, AT3G56610, AT3G56680, AT3G56730, AT3G56760, AT3G56770,
AT3G56870, AT3G56880, AT3G57020, AT3G57062, AT3G57100, AT3G57160, AT3G57280, AT3G57310, AT3G57320, AT3G57340, AT3G57350, AT3G57380, AT3G57400, AT3G57450, AT3G57460, AT3G57470, AT3G57540, AT3G57580, AT3G57586, AT3G57590, AT3G57600, AT3G57640, AT3G57680, AT3G57750, AT3G57760,
AT3G57770, AT3G57810, AT3G57820, AT3G57880, AT3G57910, AT3G57940, AT3G57950, AT3G57960, AT3G57970, AT3G58020, AT3G58030, AT3G58035, AT3G58050, AT3G58060, AT3G58090, AT3G58110, AT3G58140, AT3G58196, AT3G58200, AT3G58210, AT3G58240, AT3G58260, AT3G58280, AT3G58300, AT3G58320,
AT3G58380, AT3G58390, AT3G58410, AT3G58430, AT3G58510, AT3G58530, AT3G58570, AT3G58600, AT3G58660, AT3G58730, AT3G58770, AT3G58795, AT3G58820, AT3G58830, AT3G58860, AT3G58900, AT3G58910, AT3G58920, AT3G58940, AT3G58950, AT3G58975, AT3G59000, AT3G59020, AT3G59040, AT3G59070,
AT3G59110, AT3G59160, AT3G59170, AT3G59210, AT3G59230, AT3G59250, AT3G59270, AT3G59290, AT3G59300, AT3G59415, AT3G59470, AT3G59480, AT3G59580, AT3G59590, AT3G59610, AT3G59620, AT3G59630, AT3G59640, AT3G59670, AT3G59730, AT3G59765, AT3G59780, AT3G59926, AT3G59940, AT3G59980,
AT3G60050, AT3G60070, AT3G60110, AT3G60200, AT3G60238, AT3G60270, AT3G60290, AT3G60310, AT3G60328, AT3G60340, AT3G60380, AT3G60410, AT3G60450, AT3G60520, AT3G60540, AT3G60560, AT3G60610, AT3G60647, AT3G60680, AT3G60700, AT3G60730, AT3G60760, AT3G60790, AT3G60860, AT3G60897,
AT3G60910, AT3G60961, AT3G60972, AT3G60990, AT3G61020, AT3G61035, AT3G61100, AT3G61160, AT3G61210, AT3G61300, AT3G61310, AT3G61320, AT3G61360, AT3G61389, AT3G61390, AT3G61660, AT3G61678, AT3G61700, AT3G61750, AT3G61755, AT3G61770, AT3G61825, AT3G61870, AT3G61898, AT3G61920,
AT3G61947, AT3G61960, AT3G62000, AT3G62010, AT3G62060, AT3G62080, AT3G62120, AT3G62160, AT3G62240, AT3G62350, AT3G62360, AT3G62422, AT3G62460, AT3G62550, AT3G62570, AT3G62580, AT3G62630, AT3G62725, AT3G62730, AT3G62790, AT3G62860, AT3G62890, AT3G62930, AT3G62940, AT3G63040,
AT3G63050, AT3G63070, AT3G63090, AT3G63095, AT3G63230, AT3G63233, AT3G63240, AT3G63340, AT3G66654, AT4G00005, AT4G00070, AT4G00090, AT4G00114, AT4G00124, AT4G00130, AT4G00225, AT4G00232, AT4G00238, AT4G00250, AT4G00305, AT4G00420, AT4G00467, AT4G00560, AT4G00580, AT4G00590,
AT4G00600, AT4G00695, AT4G00752, AT4G00780, AT4G00880, AT4G00891, AT4G00905, AT4G00910, AT4G00920, AT4G00980, AT4G00990, AT4G01000, AT4G01030, AT4G01090, AT4G01130, AT4G01140, AT4G01170, AT4G01180, AT4G01210, AT4G01245, AT4G01270, AT4G01290, AT4G01330, AT4G01335, AT4G01400,
AT4G01455, AT4G01460, AT4G01490, AT4G01515, AT4G01516, AT4G01535, AT4G01590, AT4G01600, AT4G01640, AT4G01730, AT4G01760, AT4G01860, AT4G01895, AT4G01910, AT4G01930, AT4G01960, AT4G02055, AT4G02090, AT4G02120, AT4G02160, AT4G02170, AT4G02180, AT4G02210, AT4G02230, AT4G02300,
AT4G02317, AT4G02320, AT4G02370, AT4G02400, AT4G02405, AT4G02465, AT4G02540, AT4G02541, AT4G02550, AT4G02555, AT4G02580, AT4G02610, AT4G02620, AT4G02655, AT4G02660, AT4G02715, AT4G02733, AT4G02740, AT4G02900, AT4G02910, AT4G02930, AT4G03000, AT4G03010, AT4G03038, AT4G03063,
AT4G03113, AT4G03130, AT4G03140, AT4G03150, AT4G03165, AT4G03180, AT4G03200, AT4G03230, AT4G03260, AT4G03290, AT4G03305, AT4G03340, AT4G03360, AT4G03370, AT4G03420, AT4G03480, AT4G03505, AT4G03565, AT4G03580, AT4G03590, AT4G03610, AT4G03635, AT4G03680, AT4G03695, AT4G03700,
AT4G03728, AT4G03732, AT4G03745, AT4G03790, AT4G03810, AT4G03811, AT4G03813, AT4G03816, AT4G03820, AT4G03823, AT4G03825, AT4G03827, AT4G03870, AT4G03890, AT4G03911, AT4G03920, AT4G03926, AT4G03965, AT4G04077, AT4G04110, AT4G04140, AT4G04145, AT4G04170, AT4G04180, AT4G04190,
AT4G04255, AT4G04260, AT4G04273, AT4G04280, AT4G04290, AT4G04293, AT4G04296, AT4G04300, AT4G04313, AT4G04315, AT4G04316, AT4G04340, AT4G04360, AT4G04380, AT4G04390, AT4G04392, AT4G04402, AT4G04404, AT4G04405, AT4G04408, AT4G04409, AT4G04426, AT4G04440, AT4G04460, AT4G04480,
AT4G04545, AT4G04547, AT4G04580, AT4G04590, AT4G04600, AT4G04601, AT4G04614, AT4G04630, AT4G04632, AT4G04635, AT4G04655, AT4G04660, AT4G04680, AT4G04692, AT4G04693, AT4G04730, AT4G04820, AT4G04957, AT4G04960, AT4G04972, AT4G04980, AT4G04985, AT4G04990, AT4G05053, AT4G05060,
AT4G05070, AT4G05071, AT4G05073, AT4G05080, AT4G05091, AT4G05095, AT4G05150, AT4G05160, AT4G05230, AT4G05240, AT4G05250, AT4G05360, AT4G05400, AT4G05460, AT4G05470, AT4G05475, AT4G05500, AT4G05502, AT4G05510, AT4G05523, AT4G05540, AT4G05553, AT4G05575, AT4G05580, AT4G05582,
AT4G05583, AT4G05584, AT4G05585, AT4G05588, AT4G05590, AT4G05591, AT4G05592, AT4G05594, AT4G05613, AT4G05620, AT4G05630, AT4G05631, AT4G05632, AT4G05635, AT4G05636, AT4G06479, AT4G06487, AT4G06491, AT4G06492, AT4G06493, AT4G06497, AT4G06501, AT4G06504, AT4G06517, AT4G06520,
AT4G06521, AT4G06523, AT4G06525, AT4G06527, AT4G06529, AT4G06530, AT4G06534, AT4G06537, AT4G06538, AT4G06547, AT4G06548, AT4G06549, AT4G06550, AT4G06553, AT4G06556, AT4G06557, AT4G06558, AT4G06565, AT4G06566, AT4G06568, AT4G06569, AT4G06570, AT4G06571, AT4G06572, AT4G06594,
AT4G06597, AT4G06599, AT4G06600, AT4G06612, AT4G06613, AT4G06614, AT4G06630, AT4G06632, AT4G06636, AT4G06638, AT4G06641, AT4G06642, AT4G06646, AT4G06648, AT4G06650, AT4G06654, AT4G06658, AT4G06660, AT4G06670, AT4G06674, AT4G06676, AT4G06700, AT4G06708, AT4G06710, AT4G06716,
AT4G06718, AT4G06722, AT4G06744, AT4G06748, AT4G06750, AT4G07336, AT4G07370, AT4G07454, AT4G07458, AT4G07460, AT4G07470, AT4G07496, AT4G07515, AT4G07516, AT4G07521, AT4G07524, AT4G07530, AT4G07583, AT4G07605, AT4G07650, AT4G07662, AT4G07666, AT4G07713, AT4G07738, AT4G07740,
AT4G07770, AT4G07786, AT4G07795, AT4G07806, AT4G07810, AT4G07825, AT4G07890, AT4G07896, AT4G07915, AT4G07920, AT4G07934, AT4G07940, AT4G07943, AT4G07945, AT4G07950, AT4G07990, AT4G08022, AT4G08028, AT4G08032, AT4G08034, AT4G08036, AT4G08039, AT4G08050, AT4G08053, AT4G08054,
AT4G08056, AT4G08071, AT4G08076, AT4G08078, AT4G08080, AT4G08090, AT4G08091, AT4G08093, AT4G08094, AT4G08096, AT4G08097, AT4G08098, AT4G08107, AT4G08108, AT4G08110, AT4G08120, AT4G08132, AT4G08135, AT4G08151, AT4G08160, AT4G08200, AT4G08220, AT4G08262, AT4G08264, AT4G08270,
AT4G08275, AT4G08280, AT4G08330, AT4G08333, AT4G08336, AT4G08340, AT4G08345, AT4G08347, AT4G08351, AT4G08360, AT4G08395, AT4G08406, AT4G08450, AT4G08455, AT4G08460, AT4G08485, AT4G08520, AT4G08530, AT4G08540, AT4G08550, AT4G08593, AT4G08596, AT4G08630, AT4G08640, AT4G08645,
AT4G08652, AT4G08670, AT4G08691, AT4G08760, AT4G08780, AT4G08790, AT4G08800, AT4G08830, AT4G08868, AT4G08869, AT4G08871, AT4G08872, AT4G08874, AT4G08895, AT4G08910, AT4G08945, AT4G08949, AT4G08960, AT4G08970, AT4G08995, AT4G09012, AT4G09040, AT4G09060, AT4G09070, AT4G09090,
AT4G09110, AT4G09130, AT4G09143, AT4G09146, AT4G09150, AT4G09160, AT4G09170, AT4G09190, AT4G09340, AT4G09420, AT4G09425, AT4G09430, AT4G09440, AT4G09462, AT4G09470, AT4G09490, AT4G09530, AT4G09560, AT4G09580, AT4G09587, AT4G09630, AT4G09640, AT4G09647, AT4G09649, AT4G09700,
AT4G09710, AT4G09760, AT4G09830, AT4G09840, AT4G09875, AT4G09890, AT4G09920, AT4G09987, AT4G10010, AT4G10030, AT4G10050, AT4G10060, AT4G10070, AT4G10080, AT4G10110, AT4G10130, AT4G10150, AT4G10160, AT4G10170, AT4G10190, AT4G10200, AT4G10201, AT4G10210, AT4G10270, AT4G10320,
AT4G10370, AT4G10390, AT4G10465, AT4G10470, AT4G10490, AT4G10500, AT4G10520, AT4G10596, AT4G10603, AT4G10620, AT4G10660, AT4G10690, AT4G10700, AT4G10720, AT4G10800, AT4G10870, AT4G10890, AT4G10910, AT4G10925, AT4G10950, AT4G11000, AT4G11020, AT4G11030, AT4G11100, AT4G11170,
AT4G11175, AT4G11180, AT4G11190, AT4G11230, AT4G11270, AT4G11290, AT4G11300, AT4G11310, AT4G11340, AT4G11375, AT4G11380, AT4G11385, AT4G11400, AT4G11570, AT4G11590, AT4G11655, AT4G11670, AT4G11730, AT4G11745, AT4G11750, AT4G11770, AT4G11810, AT4G11845, AT4G11860, AT4G11910,
AT4G11940, AT4G11950, AT4G11990, AT4G12000, AT4G12005, AT4G12010, AT4G12050, AT4G12060, AT4G12090, AT4G12100, AT4G12130, AT4G12140, AT4G12150, AT4G12230, AT4G12240, AT4G12260, AT4G12334, AT4G12370, AT4G12410, AT4G12423, AT4G12432, AT4G12450, AT4G12530, AT4G12600, AT4G12617,
AT4G12710, AT4G12740, AT4G12750, AT4G12790, AT4G12810, AT4G12825, AT4G12850, AT4G12870, AT4G12915, AT4G12950, AT4G12980, AT4G12990, AT4G13010, AT4G13030, AT4G13060, AT4G13100, AT4G13110, AT4G13120, AT4G13130, AT4G13160, AT4G13215, AT4G13230, AT4G13262, AT4G13265, AT4G13285,
AT4G13370, AT4G13495, AT4G13505, AT4G13530, AT4G13540, AT4G13572, AT4G13575, AT4G13580, AT4G13611, AT4G13620, AT4G13690, AT4G13790, AT4G13840, AT4G13860, AT4G13960, AT4G13970, AT4G14060, AT4G14149, AT4G14165, AT4G14200, AT4G14230, AT4G14260, AT4G14270, AT4G14272, AT4G14300,
AT4G14301, AT4G14330, AT4G14342, AT4G14368, AT4G14460, AT4G14470, AT4G14490, AT4G14500, AT4G14615, AT4G14650, AT4G14720, AT4G14730, AT4G14743, AT4G14746, AT4G14780, AT4G14815, AT4G14900, AT4G14905, AT4G14920, AT4G14930, AT4G14990, AT4G15010, AT4G15030, AT4G15040, AT4G15050,
AT4G15053, AT4G15070, AT4G15075, AT4G15240, AT4G15260, AT4G15270, AT4G15390, AT4G15430, AT4G15460, AT4G15470, AT4G15545, AT4G15563, AT4G15590, AT4G15610, AT4G15630, AT4G15640, AT4G15650, AT4G15660, AT4G15715, AT4G15720, AT4G15740, AT4G15765, AT4G15810, AT4G15840, AT4G15860,
AT4G15885, AT4G15930, AT4G15970, AT4G15975, AT4G15980, AT4G15990, AT4G16024, AT4G16045, AT4G16060, AT4G16070, AT4G16105, AT4G16140, AT4G16141, AT4G16146, AT4G16150, AT4G16155, AT4G16165, AT4G16180, AT4G16215, AT4G16220, AT4G16260, AT4G16267, AT4G16270, AT4G16330, AT4G16380,
AT4G16410, AT4G16430, AT4G16442, AT4G16444, AT4G16490, AT4G16530, AT4G16540, AT4G16550, AT4G16563, AT4G16580, AT4G16630, AT4G16640, AT4G16650, AT4G16670, AT4G16680, AT4G16695, AT4G16745, AT4G16770, AT4G16790, AT4G16800, AT4G16840, AT4G16850, AT4G16855, AT4G16880, AT4G16892,
AT4G16915, AT4G16935, AT4G16940, AT4G16980, AT4G17000, AT4G17080, AT4G17085, AT4G17100, AT4G17140, AT4G17180, AT4G17210, AT4G17215, AT4G17245, AT4G17250, AT4G17310, AT4G17350, AT4G17410, AT4G17450, AT4G17470, AT4G17483, AT4G17486, AT4G17512, AT4G17565, AT4G17585, AT4G17590,
AT4G17616, AT4G17680, AT4G17713, AT4G17720, AT4G17740, AT4G17765, AT4G17780, AT4G17810, AT4G17830, AT4G17840, AT4G17850, AT4G17860, AT4G17900, AT4G17930, AT4G17940, AT4G17960, AT4G18030, AT4G18060, AT4G18070, AT4G18080, AT4G18090, AT4G18150, AT4G18180, AT4G18255, AT4G18260,
AT4G18340, AT4G18372, AT4G18375, AT4G18400, AT4G18410, AT4G18425, AT4G18440, AT4G18500, AT4G18520, AT4G18540, AT4G18570, AT4G18580, AT4G18630, AT4G18650, AT4G18660, AT4G18820, AT4G18850, AT4G18870, AT4G18900, AT4G18905, AT4G18920, AT4G18930, AT4G18940, AT4G18950, AT4G18970,
AT4G18975, AT4G19045, AT4G19050, AT4G19110, AT4G19112, AT4G19130, AT4G19150, AT4G19160, AT4G19180, AT4G19190, AT4G19200, AT4G19220, AT4G19239, AT4G19420, AT4G19430, AT4G19452, AT4G19460, AT4G19500, AT4G19510, AT4G19530, AT4G19550, AT4G19570, AT4G19580, AT4G19590, AT4G19610,
AT4G19670, AT4G19740, AT4G19750, AT4G19780, AT4G19820, AT4G19830, AT4G19870, AT4G19900, AT4G19940, AT4G20000, AT4G20006, AT4G20080, AT4G20160, AT4G20200, AT4G20210, AT4G20220, AT4G20230, AT4G20250, AT4G20300, AT4G20310, AT4G20320, AT4G20362, AT4G20365, AT4G20420, AT4G20450,
AT4G20480, AT4G20730, AT4G20790, AT4G20810, AT4G20820, AT4G20840, AT4G21010, AT4G21020, AT4G21060, AT4G21110, AT4G21215, AT4G21216, AT4G21260, AT4G21300, AT4G21366, AT4G21420, AT4G21445, AT4G21460, AT4G21605, AT4G21620, AT4G21630, AT4G21640, AT4G21650, AT4G21705, AT4G21720,
AT4G21745, AT4G21780, AT4G21820, AT4G21870, AT4G21880, AT4G21902, AT4G21910, AT4G21920, AT4G21950, AT4G21970, AT4G22020, AT4G22030, AT4G22060, AT4G22190, AT4G22214, AT4G22233, AT4G22280, AT4G22310, AT4G22320, AT4G22360, AT4G22370, AT4G22380, AT4G22520, AT4G22545, AT4G22580,
AT4G22620, AT4G22635, AT4G22666, AT4G22750, AT4G22770, AT4G22790, AT4G22810, AT4G22820, AT4G22850, AT4G22860, AT4G22900, AT4G22960, AT4G22980, AT4G22990, AT4G23030, AT4G23050, AT4G23110, AT4G23120, AT4G23205, AT4G23370, AT4G23432, AT4G23440, AT4G23460, AT4G23470, AT4G23490,
AT4G23500, AT4G23510, AT4G23520, AT4G23530, AT4G23580, AT4G23590, AT4G23610, AT4G23730, AT4G23760, AT4G23860, AT4G23885, AT4G23895, AT4G23915, AT4G23930, AT4G23950, AT4G24015, AT4G24050, AT4G24060, AT4G24070, AT4G24090, AT4G24130, AT4G24170, AT4G24200, AT4G24290, AT4G24350,
AT4G24370, AT4G24420, AT4G24430, AT4G24480, AT4G24530, AT4G24550, AT4G24590, AT4G24600, AT4G24710, AT4G24730, AT4G24780, AT4G24790, AT4G24810, AT4G24820, AT4G24840, AT4G24860, AT4G24910, AT4G24970, AT4G24973, AT4G24974, AT4G24977, AT4G25020, AT4G25030, AT4G25070, AT4G25180,
AT4G25210, AT4G25235, AT4G25260, AT4G25280, AT4G25300, AT4G25320, AT4G25410, AT4G25510, AT4G25585, AT4G25670, AT4G25672, AT4G25690, AT4G25780, AT4G25835, AT4G25870, AT4G25890, AT4G25940, AT4G25980, AT4G26020, AT4G26030, AT4G26040, AT4G26060, AT4G26095, AT4G26120, AT4G26180,
AT4G26190, AT4G26220, AT4G26230, AT4G26240, AT4G26288, AT4G26350, AT4G26365, AT4G26380, AT4G26400, AT4G26488, AT4G26540, AT4G26542, AT4G26555, AT4G26600, AT4G26630, AT4G26660, AT4G26670, AT4G26680, AT4G26710, AT4G26770, AT4G26800, AT4G26820, AT4G26860, AT4G26910, AT4G26920,
AT4G26950, AT4G26990, AT4G27020, AT4G27052, AT4G27100, AT4G27130, AT4G27220, AT4G27250, AT4G27270, AT4G27290, AT4G27300, AT4G27340, AT4G27360, AT4G27380, AT4G27400, AT4G27415, AT4G27450, AT4G27590, AT4G27620, AT4G27680, AT4G27700, AT4G27810, AT4G27850, AT4G27870, AT4G27885,
AT4G27890, AT4G28020, AT4G28025, AT4G28030, AT4G28080, AT4G28085, AT4G28140, AT4G28230, AT4G28240, AT4G28290, AT4G28397, AT4G28430, AT4G28440, AT4G28450, AT4G28460, AT4G28690, AT4G28703, AT4G28775, AT4G28800, AT4G28820, AT4G28840, AT4G28915, AT4G28930, AT4G28940, AT4G28990,
AT4G29030, AT4G29070, AT4G29090, AT4G29100, AT4G29103, AT4G29120, AT4G29260, AT4G29276, AT4G29400, AT4G29440, AT4G29480, AT4G29490, AT4G29520, AT4G29530, AT4G29550, AT4G29680, AT4G29710, AT4G29735, AT4G29750, AT4G29770, AT4G29780, AT4G29790, AT4G29890, AT4G29905, AT4G29930,
AT4G29950, AT4G29970, AT4G29980, AT4G29990, AT4G30010, AT4G30030, AT4G30040, AT4G30050, AT4G30130, AT4G30150, AT4G30170, AT4G30180, AT4G30240, AT4G30250, AT4G30310, AT4G30370, AT4G30400, AT4G30410, AT4G30460, AT4G30470, AT4G30490, AT4G30500, AT4G30540, AT4G30630, AT4G30690,
AT4G30750, AT4G30760, AT4G30770, AT4G30780, AT4G30800, AT4G30820, AT4G30880, AT4G30910, AT4G30940, AT4G30970, AT4G30990, AT4G30993, AT4G31000, AT4G31040, AT4G31080, AT4G31110, AT4G31115, AT4G31130, AT4G31136, AT4G31170, AT4G31180, AT4G31248, AT4G31310, AT4G31330, AT4G31355,
AT4G31398, AT4G31440, AT4G31460, AT4G31510, AT4G31520, AT4G31570, AT4G31620, AT4G31630, AT4G31790, AT4G31810, AT4G31860, AT4G31875, AT4G31880, AT4G31890, AT4G31980, AT4G31985, AT4G32000, AT4G32020, AT4G32030, AT4G32060, AT4G32080, AT4G32130, AT4G32270, AT4G32290, AT4G32295,
AT4G32330, AT4G32340, AT4G32350, AT4G32375, AT4G32378, AT4G32430, AT4G32475, AT4G32480, AT4G32530, AT4G32590, AT4G32670, AT4G32680, AT4G32700, AT4G32765, AT4G32790, AT4G32800, AT4G32820, AT4G32915, AT4G32960, AT4G32970, AT4G32990, AT4G33060, AT4G33070, AT4G33080, AT4G33100,
AT4G33110, AT4G33120, AT4G33130, AT4G33145, AT4G33230, AT4G33290, AT4G33355, AT4G33370, AT4G33467, AT4G33480, AT4G33550, AT4G33640, AT4G33660, AT4G33740, AT4G33760, AT4G33770, AT4G33780, AT4G33865, AT4G33890, AT4G33930, AT4G33960, AT4G33980, AT4G33985, AT4G34035, AT4G34065,
AT4G34215, AT4G34220, AT4G34280, AT4G34310, AT4G34320, AT4G34330, AT4G34450, AT4G34550, AT4G34560, AT4G34588, AT4G34670, AT4G34690, AT4G34730, AT4G34750, AT4G34760, AT4G34770, AT4G34780, AT4G34800, AT4G34810, AT4G34910, AT4G34920, AT4G34960, AT4G34975, AT4G35030, AT4G35070,
AT4G35110, AT4G35120, AT4G35130, AT4G35140, AT4G35150, AT4G35200, AT4G35220, AT4G35240, AT4G35360, AT4G35370, AT4G35380, AT4G35540, AT4G35670, AT4G35680, AT4G35725, AT4G35750, AT4G35820, AT4G35850, AT4G35905, AT4G35940, AT4G35980, AT4G35987, AT4G36000, AT4G36010, AT4G36080,
AT4G36090, AT4G36120, AT4G36140, AT4G36150, AT4G36170, AT4G36210, AT4G36230, AT4G36268, AT4G36390, AT4G36510, AT4G36515, AT4G36520, AT4G36550, AT4G36590, AT4G36770, AT4G36790, AT4G36808, AT4G36820, AT4G36850, AT4G36860, AT4G36925, AT4G36970, AT4G36980, AT4G37100, AT4G37175,
AT4G37180, AT4G37190, AT4G37210, AT4G37220, AT4G37235, AT4G37240, AT4G37250, AT4G37432, AT4G37440, AT4G37510, AT4G37553, AT4G37705, AT4G37710, AT4G37830, AT4G37850, AT4G37860, AT4G37900, AT4G37950, AT4G38020, AT4G38030, AT4G38060, AT4G38070, AT4G38100, AT4G38250, AT4G38260,
AT4G38280, AT4G38340, AT4G38350, AT4G38370, AT4G38490, AT4G38550, AT4G38670, AT4G38690, AT4G38810, AT4G38840, AT4G38860, AT4G38930, AT4G38932, AT4G38950, AT4G38980, AT4G39050, AT4G39060, AT4G39200, AT4G39320, AT4G39363, AT4G39380, AT4G39420, AT4G39560, AT4G39600, AT4G39672,
AT4G39675, AT4G39690, AT4G39700, AT4G39760, AT4G39795, AT4G39810, AT4G39960, AT4G39970, AT4G40000, AT4G40011, AT4G40030, AT4G40040, AT4G40050, AT5G01110, AT5G01140, AT5G01200, AT5G01250, AT5G01260, AT5G01290, AT5G01300, AT5G01335, AT5G01390, AT5G01420, AT5G01470, AT5G01590,
AT5G01595, AT5G01660, AT5G01700, AT5G01715, AT5G01720, AT5G01740, AT5G01950, AT5G01970, AT5G02000, AT5G02021, AT5G02025, AT5G02060, AT5G02070, AT5G02160, AT5G02240, AT5G02280, AT5G02330, AT5G02340, AT5G02385, AT5G02430, AT5G02440, AT5G02450, AT5G02460, AT5G02510, AT5G02520,
AT5G02530, AT5G02580, AT5G02590, AT5G02650, AT5G02660, AT5G02760, AT5G02860, AT5G02890, AT5G02930, AT5G02940, AT5G02950, AT5G02960, AT5G03020, AT5G03030, AT5G03050, AT5G03060, AT5G03100, AT5G03180, AT5G03285, AT5G03310, AT5G03330, AT5G03345, AT5G03370, AT5G03390, AT5G03400
